# FOXA3 (forkhead box A3)

Organism: Homo sapiens
Source: ChEA3 tissue library, innate immunity
Content: genes co-expressed with the factor in samples of this tissue

Co-expressed genes (300):
AF228730.5, RPL39P25, RP11-893G17.4, RP11-447H19.2, RP11-569G9.7, RP3-422G23.4, SNRPGP6, RP11-330C7.4, RPS26P5, RP11-435I10.5, GOLGA2P8, KRT18P48, RP4-801G22.2, RP11-224P11.1, IGKV1D-27, RP5-874C20.6, CTC-303L1.1, RP3-412A9.15, FBXO36P1, AC020915.2, ARL14, RP11-337C18.4, PGAM4P1, TP53TG3B, NPAS4,
ZNF680P1, ARMH2, TRBV23-1, RARRES2P3, HSPE1P12, AC073465.1, PPP1R2B, RP11-441M10.1, OR2L9P, RP11-50B3.1, NANOGP5, RP11-485C11.1, AC062016.3, RPL21P121, RPL7AP23, GAPDHP22, SPMAP1, RP11-760D2.4, GEMIN2P1, CTD-2146O16.1, RP11-290D2.5, RP11-592P9.3, RP11-402G3.3, KLF4P1, SPX,
RNFT1P3, C22orf15, RP3-323K23.3, BMS1P13, ZSCAN12P1, SUMO2P20, RPL15P21, DDX4, SRSF10P1, HSPA8P13, TSEN15P3, RPS24P14, AL662852.1, AL929561.1, BX248413.1, CR388407.1, CR547123.1, CR933783.1, DNM1P28, AC073052.1, AC132008.1, HOXD1, XXBAC-BPG118E17.10, RPS3AP12, VIP,
DNAJB11, MUC5AC, ZNF90P2, GET4, AC068491.3, RP11-406H23.5, BTBD17, NPAP1P4, IGKV1D-37, VN1R80P, AMBP, AC107982.4, CRYAB, DNAH17, ZNF165, TAAR9, XRCC6P1, MYL1, RP11-201O14.2, HSPA1B, RP1-146I3.1, LA16C-360H6.2, RP11-494M8.1, VTCN1, RP11-93L14.1,
BHLHA15, GSTP1P1, AC133644.3, INTS4P2, TBCAP1, UGT2B17, HTR2C, SEC11C, RP1-303A1.1, OR6E1P, WASHC2A, TRIM55, SOX3, GCNA, PLA2G12B, HSPA8P17, IL31, BAAT, HSP90AA2P, GTF3AP6, RP11-777B9.1, PLK5, RP11-358N4.6, HSPH1, ZKSCAN8P2,
CHORDC1, MED6, PPP1R15A, RP11-667F9.1, WNT11, HOXC13, NPIPB7, CFAP95, TPRX2, BTN1A1, RP11-702F3.2, MAP1LC3B, SSXP10, UCP1, KRT18P17, COX11P1, RPL23AP80, WASHC2C, DNAI2, POU1F1, SOST, OIT3, SNX16, TIMM17A, MED28P3,
CHRNA4, FBXW10B, ATF4P3, MYH1, RP11-310H4.6, SMKR1, OC90, KRT8P11, RPL7AP73, NUDC, ARPC5L, ZFAND6P1, GAST, IRS4, MAGEA6, TRIM64, GPR15LG, HSPA1A, TLX2, TAF7, RP11-115D7.3, UBE2V1P2, ZNF502, GPRC5C, CPA1,
AMPD1, PPP2CA, C2CD4C, TEKT1, RP11-5O23.1, BTF3P5, AC104057.1, RCHY1, RP11-18B3.2, TUBB8P11, HMGB1P30, ZNF622, CACYBP, HSPD1P10, MYH2, ANKRD26P3, RP3-461F17.1, ANKRD26P1, BTG4, HSP90AA1, MTND3P23, CXorf51B, RP11-439A17.5, RP4-740C4.5, TCP10L,
TGM4, HSFY3P, SNIP1, ESX1, CRYBA4, RPSAP44, INMT-MINDY4, OLFM5P, HSPA4, GRIN2C, DNAJB1, PTHLH, PYY, YTHDF3, SALL3, RP11-545M17.2, HSPA6, AQP10, GJC2, HSP90AA4P, FDPSP2, RMND5A, ZNF209P, RP11-397P13.6, GTF3A,
TRA2B, PCDH19, AKAP17A, CH17-13I23.2, TNFRSF10D, NXT2, TSGA10, SYTL5, RP11-313I2.7, NAALAD2, RP11-587D21.1, GHC-602D8.2, RP11-83M16.1, AC017104.4, AP004290.1, PLK2, RP11-56M3.1, TUFT1, TEX38, ARSH, VN1R13P, INTS4P1, LGR5, SLC22A3, SNAPC1,
RYR2, RP11-11A9.1, DNAJA1P6, SRSF3, ZFAND2A, TMEM95, OR5AU1, CFAP20, NECAP1P2, RP11-69M1.4, VXN, SLU7, SEPTIN7P8, EVPLL, RP11-345I18.1, DIO2, CTB-134H23.2, ZNF670, RP11-119F7.3, RP11-216N21.1, HAO2, ZMYND19P1, DNAJA1, SLC25A52, RP11-571E6.4,
TUBB8P7, CTD-2666L21.1, FNDC7, AC010731.4, ETF1P3, VN1R11P, RRAGC, ERAS, HSPA5, RP11-91K8.2, ZNF554, TRBJ2-3, SLC16A11, XKR6, CCDC144NL, ADAM20P3, HNRNPM, NGDN, SUPV3L1, EEF1B2P8, DEFB103A, ARL14EPL, NPPC, TRIM64EP, LTO1P1
